Organism: Homo sapiens
Source: ChEA3 tissue library, circulatory
Content: genes co-expressed with the factor in samples of this tissue

Co-expressed genes (300):
ZGLP1, TMEM86B, FRS3, ARHGAP39, NDOR1, ZNF837, ADAT3, ZNF653, BORCS8-MEF2B, ASIC3, CBARP, CCDC137, ZNF628, ANKRD23, CCDC183, SH3GL1P3, HGS, ARMC7, CFAP184, SLC9A5, PEX14, RAPGEFL1, RP4-669L17.8, ELFN2, AC112497.1,
COL11A2, MGAT5B, HYAL3, SIRT6, FAM53A, TEPSIN, C19orf47, C11orf91, SLC45A1, URAHP, VPS37D, SNORC, AC005077.14, DUSP8P5, MRPL38, C17orf100, SNAPC4, ZNF598, ABHD16B, KPTN, SLC4A11, ALOX12, KLHL17, RHBDD3, CYSRT1,
RGS19, CARD9, C1orf35, HSD17B1P1, GLI4, UCN, ATG4B, ESS2, CMTM1, PPCDC, LRRC20, RP11-34P13.15, DNASE1L2, SAMD10, ELMO3, MEF2B, DAGLA, MIR1199, CPTP, INCA1, LMTK3, TMPRSS6, KAT2A, SLC66A1, LPAR2,
ALG1L6P, UBALD1, ZNF777, SPINDOC, SGTA, RAB5C, KLF16, ZNF446, PRICKLE3, CFAP119, NADK, AP5Z1, DHX34, MRPL4, FAM131C, AOC2, MED25, MOSPD3, SPHK2, GFER, GET4, ENKD1, SIRT7, C1orf159, DUX4L50,
TPRN, VPS9D1, HSD17B1, RP11-274B21.4, CEP131, ZNF768, U47924.6, FBF1, FAM229A, LTB4R2, MMP25, CEL, SLX9, CLDN15, TMEM177, ZNF696, TRBJ2-7, ZNHIT2, SUMO2P17, CCDC106, BORCS6, KCTD13, ABHD8, NAA80, RELL2,
PPM1J, ZNF775, PCSK4, TSNAXIP1, RP11-178C3.8, MAP7D1, RP11-250H24.2, GAS2L1, FOXA1, CLASRP, SNRNP70, TMEM74B, INPP5J, TRABD, LL0XNC01-240C2.1, ZNF580, TMCC2, C6orf136, MCAT, INPP5E, ZNF408, RHBDL1, ZNF865, TRIP10, RBM42,
ZNF205, PHOSPHO1, TAB1, FAM110A, PPP1R35, PPAN-P2RY11, DND1, HOXB8, RNF208, TUBG2, ZBTB48, CHMP6, KIFC2, MEN1, KRT15, GPS1, POLR2E, KIF12, ZDHHC12, MYPOP, RPUSD1, EMC6, HOXB2, R3HDM4, DCAF15,
DNAAF19, OXLD1, CCDC154, CSNK1D, SLC25A39, HCN3, PHC1P1, TSPEAR, RP11-599B13.6, ZNF512B, XKR8, DUS1L, PELP1, KRTAP5-2, COMTD1, SCNN1D, MADCAM1, ELL3, PAK4, GDF1, PRR7, RNF166, RP11-34P13.16, MYEOV, DOHH,
DECR2, MAP3K10, CFAP410, CRTC2, SCAF1, C1QTNF12, NYAP1, RNF126, TMEM102, PEX11G, AC129492.1, KIF28P, ZNRF2P1, SPACDR, REEP6, FIZ1, RP11-216L13.17, TICAM1, TMEM259, RHBDF2, NOC4L, CTXN1, METTL25B, RAI1, LRFN4,
EFNA3, RCE1, TMUB1, FBXW9, CTD-2135J3.4, FAM3D, CACNB1, ZNF707, RP11-274B21.3, JMJD7, POLRMT, AC018755.16, ZNF335, SELENOO, TAFAZZIN, TRIM74, INO80E, RP4-583P15.15, RP11-302M6.4, SRRM5, REXO4, OGFR, CLUH, ARHGAP33, SYNGR2,
RP11-467L13.5, HCFC1R1, DOLPP1, ARHGDIA, RP11-989E6.13, ZGPAT, DNAJC30, PIGZ, ZC3H3, HES7, PPP6R1, F8A2, PLCH2, ZSWIM9, TBKBP1, CCDC124, TH, SH2B2, ATP5MF-PTCD1, ZNF524, ZNF787, DXO, PCGF2, RP11-793H13.10, GMIP,
ARTN, RP11-927P21.7, BRME1, CDK3, UBE2J2, PLPPR3, TSC22D4, NEURL4, ASB6, CDK2AP2P2, PPP1R12C, AC006987.6, PORCN, ETV2, C19orf81, TSSK3, RP4-816N1.8, ANO7, FSD1, SDF4, FBXO17, NSMF, GPAA1P1, ZNF574, FAM90A1

Transcription factor: SOX15 (SRY-box transcription factor 15)
